Set: antigen processing and presentation of endogenous peptide antigen via mhc class i via er pathway, tap-dependent
Species: Homo sapiens
Database: Harmonizome dataset GO Biological Process Annotations
Description: The process in which an antigen-presenting cell expresses a peptide antigen of endogenous origin on its cell surface in association with an MHC class I protein complex following intracellular transport via a TAP-dependent ER pathway. The peptide is typically a fragment of a larger endogenous protein which has been degraded within the cell and becomes associated with the MHC class I molecule in the ER following TAP-dependent transport from the cytosol. Class I here refers to classical class I molecules. (Gene Ontology, GO_0002485)
Link: http://amigo.geneontology.org/amigo/term/GO:0002485
Set type: biological process
Association: gene-biological process associations from curated gene annotations
Measurement: association by literature curation

Genes (2):
TAP2, ABCB5
